# Lafora disease

Organism: Saccharomyces cerevisiae S288C
Source: Alliance of Genome Resources disease annotations
Evidence codes: IEA electronic annotation

A progressive myoclonus epilepsy characterized by myoclonus and/or generalized seizures, visual hallucinations, and progressive neurological decline with onset between 8 and 18 years of age that has material basis in homozygous or compound heterozygous mutation in either NHLRC1 on chromosome 6p22.3 or EPM2A on chromosome 6q24.3.

Associated genes (2):
- GSY1 (glycogen (starch) synthase GSY1): implicated via orthology, IEA based on GYS1 (Hsa), Glys (Dme)
- GSY2 (glycogen (starch) synthase GSY2): implicated via orthology, IEA based on GYS1 (Hsa), Glys (Dme)

Identifier: DOID:3534
Synonyms: epilepsy, progressive myoclonic 2; EPM2; Lafora's disease; Lafora body disease; Lafora body disorder; Lafora myoclonic epilepsy
Parent terms: is a autosomal recessive disease; is a progressive myoclonus epilepsy; is a Nervous System Heredodegenerative Disorders
